Gene set: antidepressant
Species: Homo sapiens
Database: Harmonizome dataset GeneRIF Biological Term Annotations
Set type: biological term
Association: gene-biological term associations from literature-supported statements describing functions of genes
Measurement: association by literature curation

Genes (60):
- ABCB1 (ATP binding cassette subfamily B member 1)
- ADRB1 (adrenoceptor beta 1)
- ARRB2 (arrestin beta 2)
- BDNF (brain derived neurotrophic factor)
- CLOCK (clock circadian regulator)
- COMT (catechol-O-methyltransferase)
- CRHR1 (corticotropin releasing hormone receptor 1)
- CRP (C-reactive protein)
- CRY2 (cryptochrome circadian regulator 2)
- CUX1 (cut like homeobox 1)
- CYP2C19 (cytochrome P450 family 2 subfamily C member 19)
- CYP2C9 (cytochrome P450 family 2 subfamily C member 9)
- CYP2D6 (cytochrome P450 family 2 subfamily D member 6 (gene/pseudogene))
- DIO1 (iodothyronine deiodinase 1)
- DRD2 (dopamine receptor D2)
- FGF2 (fibroblast growth factor 2)
- FKBP5 (FKBP prolyl isomerase 5)
- FRZB (frizzled related protein)
- GAL (galanin and GMAP prepropeptide)
- GCHFR (GTP cyclohydrolase I feedback regulator)
- GNB3 (G protein subunit beta 3)
- GRIA3 (glutamate ionotropic receptor AMPA type subunit 3)
- GRIK2 (glutamate ionotropic receptor kainate type subunit 2)
- GRIK4 (glutamate ionotropic receptor kainate type subunit 4)
- GRIN2B (glutamate ionotropic receptor NMDA type subunit 2B)
- HES6 (hes family bHLH transcription factor 6)
- HGF (hepatocyte growth factor)
- HTR1A (5-hydroxytryptamine receptor 1A)
- HTR2A (5-hydroxytryptamine receptor 2A)
- IL11 (interleukin 11)
- KCNK2 (potassium two pore domain channel subfamily K member 2)
- LCN2 (lipocalin 2)
- LEP (leptin)
- MAOA (monoamine oxidase A)
- MAP2K1 (mitogen-activated protein kinase kinase 1)
- MIR1202 (microRNA 1202)
- MTHFR (methylenetetrahydrofolate reductase)
- NPY (neuropeptide Y)
- ORM1 (orosomucoid 1)
- PDE11A (phosphodiesterase 11A)
- PDE1A (phosphodiesterase 1A)
- PDE9A (phosphodiesterase 9A)
- PDLIM5 (PDZ and LIM domain 5)
- PPP1R9B (protein phosphatase 1 regulatory subunit 9B)
- REEP5 (receptor accessory protein 5)
- RGS19 (regulator of G protein signaling 19)
- RPS6KA2 (ribosomal protein S6 kinase A2)
- S100A10 (S100 calcium binding protein A10)
- SERPINE1 (serpin family E member 1)
- SLC6A2 (solute carrier family 6 member 2)
- SLC6A3 (solute carrier family 6 member 3)
- SLC6A4 (solute carrier family 6 member 4)
- SPR (sepiapterin reductase)
- TAAR6 (trace amine associated receptor 6)
- TGFBR3 (transforming growth factor beta receptor 3)
- TPH1 (tryptophan hydroxylase 1)
- TPH2 (tryptophan hydroxylase 2)
- VEGFA (vascular endothelial growth factor A)
- VGF (VGF nerve growth factor inducible)
- ZNF326 (zinc finger protein 326)
